insulin-like growth factor binary complex
Homo sapiens, Gene Ontology annotations

A complex of two proteins, which in animals is 50kDa and consists of the insulin-like growth factor (IGF) and one of the insulin-like growth factor binding protein-1 (IGFBP-1), -2 (IGFBP-2), -4 (IGFBP-4) and -6 (IGFBP-6). The complex plays a role in growth and development.

Identifier: GO:0042568
Synonyms: IGF binary complex
Parent terms: is a insulin-like growth factor binding protein complex
Aspect: cellular component
Evidence codes: IMP mutant phenotype

Genes annotated directly (1):
- IGFBP6 (insulin like growth factor binding protein 6): part of, IMP PMID:15308688
